Organism: Homo sapiens
Source: Enrichr library GO Biological Process 2026
Set type: genes annotated to a Gene Ontology biological process
Resource: http://www.geneontology.org/

Genes (2177):
ABL1, ACTB, ACTL6A, ACTL6B, ACTR5, ACTR6, ACTR8, ACTRT1, ACVR1, ACVR1B, ACVR2B, ACVRL1, ADNP, AEBP1, AEBP2, AFAP1L2, AFF1, AFF2, AFF3, AFF4, AGT, AHR, AHRR, AIRE, AJUBA,
AKAP17A, ALX1, ALX3, ALX4, ANHX, ANKRD1, ANKRD2, ANKRD49, APBB1, APBB2, APBB3, APOE, APP, AR, ARGFX, ARHGEF11, ARID1A, ARID1B, ARID2, ARID3A, ARID3B, ARID3C, ARID4A, ARID4B, ARID5A,
ARID5B, ARNT, ARNT2, ARRB1, ARX, ASCC1, ASCC2, ASCL1, ASCL3, ASCL4, ASCL5, ASH1L, ASPH, ATAD2, ATF1, ATF2, ATF3, ATF4, ATF5, ATF6, ATF6B, ATF7, ATF7IP, ATF7IP2, ATMIN,
ATOH7, ATOH8, ATP1B4, ATP2B4, ATP8B1, ATRX, ATXN1, ATXN7, ATXN7L3, AUTS2, BACH1, BACH2, BAHD1, BAMBI, BAP1, BARD1, BARHL1, BARHL2, BARX1, BARX2, BASP1, BATF, BATF2, BATF3, BAZ1A,
BAZ1B, BAZ2A, BAZ2B, BBS7, BBX, BCL10, BCL11A, BCL3, BCL6, BCL7A, BCL7B, BCL7C, BCLAF1, BCOR, BCORL1, BEND5, BHLHA9, BHLHE40, BHLHE41, BICRA, BICRAL, BIRC5, BLM, BLOC1S2, BMAL1,
BMAL2, BMI1, BMP10, BMP2, BMP4, BMP7, BNC1, BNC2, BPTF, BRCA1, BRCA2, BRD1, BRD2, BRD3, BRD4, BRD7, BRD8, BRD9, BRDT, BRF2, BRIP1, BRMS1, BRPF1, BRPF3, BRWD1,
BRWD3, BSX, BTAF1, BTG1, BTRC, CALCA, CALCOCO1, CALR, CAMK2D, CAMK4, CAMKK2, CAMTA1, CAMTA2, CAND2, CAPN3, CARF, CARM1, CASZ1, CBFA2T2, CBFA2T3, CBFB, CBX2, CBX3, CBX4, CBX5,
CBX6, CBX7, CBX8, CBY1, CC2D1A, CC2D1B, CCAR2, CCDC85B, CCNC, CCNH, CD38, CD80, CD86, CDC5L, CDH1, CDK11A, CDK11B, CDK19, CDK2AP1, CDK5, CDK5R1, CDK5RAP2, CDKN2A, CDX1, CDX2,
CDX4, CEBPA, CEBPB, CEBPD, CEBPE, CEBPG, CELSR2, CENPF, CEP290, CHD3, CHD4, CHD5, CHD7, CHD8, CHEK2, CIAO1, CIART, CIC, CIPC, CIRSR, CITED1, CITED2, CLOCK, CNBP, CNOT2,
CNOT7, COL1A1, COMMD7, CPHXL, CPHXL2, CRABP2, CRAMP1, CREB1, CREB3, CREB3L1, CREB3L2, CREB3L3, CREB3L4, CREB5, CREBBP, CREBL2, CREBRF, CREBZF, CREG1, CREM, CRK, CRLF3, CRX, CRY1, CRY2,
CRYAB, CSF2, CSNK2A1, CSNK2A2, CSNK2B, CSRNP1, CSRNP2, CSRNP3, CTBP1, CTBP2, CTCF, CTCFL, CTDSP1, CTNNB1, CUL1, CUX1, CUX2, CXXC1, DAB2IP, DACH1, DACH2, DAPK3, DAXX, DBP, DBX1,
DBX2, DDIT3, DDX17, DDX5, DEAF1, DEDD2, DEK, DENND4A, DEPDC1, DGKQ, DHX36, DHX9, DKK3, DLX1, DLX2, DLX3, DLX4, DLX5, DLX6, DMAP1, DMBX1, DMRT1, DMRT2, DMRT3, DMRTA1,
DMRTA2, DMRTB1, DMTF1, DNAJC2, DNM2, DNMT3A, DNMT3L, DPF1, DPF2, DPF3, DPRX, DR1, DRGX, DTX3L, DUX1, DUX3, DUX4, DUX5, DUXA, DUXB, DVL1, DVL2, DVL3, DYRK1A, DYRK1B,
E2F1, E2F2, E2F3, E2F4, E2F5, E2F6, E2F7, E2F8, E4F1, EBF1, EBF2, EBF3, EBF4, EDF1, EDRF1, EED, EFEMP1, EGF, EGR1, EGR2, EGR3, EGR4, EHF, EHMT1, EID1,
EID2, EID2B, ELAVL2, ELF1, ELF2, ELF3, ELF4, ELF5, ELK1, ELK3, ELK4, ELOA, ELOA2, ELOC, ELP2, ELP3, ELP4, EMX1, EMX2, EN1, EN2, ENG, ENO1, ENY2, EOMES,
EP300, EP400, EPAS1, EPC1, EPC2, EPO, EPOP, ERBB4, ERC1, ERCC2, ERCC6, EREG, ERF, ERFL, ERG, ERN2, ESR1, ESR2, ESRRA, ESRRB, ESRRG, ESX1, ETS1, ETS2, ETV1,
ETV2, ETV3, ETV3L, ETV4, ETV5, ETV6, ETV7, EVX1, EVX2, EZH2, F2R, FADS1, FAM170A, FANK1, FBXL14, FBXL19, FBXW11, FERD3L, FEV, FEZF1, FIGLA, FLI1, FOS, FOSB, FOSL1,
FOSL2, FOXA1, FOXA2, FOXA3, FOXB1, FOXB2, FOXC1, FOXC2, FOXD1, FOXD2, FOXD3, FOXD4, FOXD4L1, FOXD4L3, FOXD4L4, FOXD4L5, FOXD4L6, FOXE1, FOXE3, FOXF1, FOXF2, FOXG1, FOXH1, FOXI1, FOXI2,
FOXI3, FOXJ1, FOXJ2, FOXJ3, FOXK1, FOXK2, FOXL1, FOXL2, FOXL3, FOXM1, FOXN1, FOXN2, FOXN3, FOXN4, FOXO1, FOXO3, FOXO3B, FOXO4, FOXO6, FOXP1, FOXP2, FOXP3, FOXP4, FOXQ1, FOXR1,
FOXS1, FSTL3, FUBP1, FUBP3, FUS, FZD1, FZD2, FZD4, FZD7, GABPA, GAS6, GATA1, GATA3, GATA4, GATA6, GATAD2A, GATAD2B, GBX1, GBX2, GCLC, GCM1, GCM2, GDF2, GDF6, GDF7,
GFI1, GFI1B, GLI1, GLI2, GLI3, GLI4, GLIS1, GLIS2, GLIS3, GLRX2, GMNN, GON4L, GPATCH3, GPBP1, GPBP1L1, GPS2, GRHL1, GRHL2, GRHL3, GSC, GSC2, GTF2H1, GTF2H2, GTF2H2C, GTF2IRD1,
GZF1, HAND1, HAND2, HAS3, HAVCR2, HBP1, HCFC1, HCFC2, HCLS1, HDAC1, HDAC10, HDAC2, HDAC3, HDAC4, HDAC5, HDAC6, HDAC9, HDX, HES1, HES5, HESX1, HEXIM2, HEY1, HEY2, HEYL,
HHEX, HIC1, HIC2, HIF1A, HIF3A, HINFP, HINT1, HIRA, HIVEP1, HIVEP2, HIVEP3, HLF, HMBOX1, HMG20A, HMGA1, HMGA2, HMGB2, HMGN5, HMOX1, HMX1, HMX2, HMX3, HNF1A, HNF1B, HNF4A,
HNF4G, HNRNPAB, HNRNPD, HNRNPK, HNRNPL, HOMEZ, HOPX, HOXA1, HOXA10, HOXA11, HOXA13, HOXA2, HOXA3, HOXA5, HOXA6, HOXA7, HOXA9, HOXB1, HOXB13, HOXB2, HOXB3, HOXB5, HOXB6, HOXB7, HOXB8,
HOXB9, HOXC10, HOXC11, HOXC13, HOXC5, HOXC6, HOXC8, HOXC9, HOXD1, HOXD10, HOXD11, HOXD13, HOXD3, HOXD8, HOXD9, HP1BP3, HR, HRAS, HSF1, HSF2, HSF4, HSF5, HSFX1, HSFX3, HSFX4,
HSFY1, HSPA8, ID1, ID2, ID3, ID4, IFI16, IFNA2, IFNG, IFNK, IFNL1, IGF1, IGF2, IGSF1, IKBKB, IKZF1, IKZF2, IKZF3, IKZF4, IKZF5, IL10, IL1B, IL31RA, IL4, IL6,
ILF2, ILF3, ILK, ING1, ING2, ING3, ING4, ING5, INHBA, INO80, INO80B, INO80C, INO80D, INO80E, INPP5K, INS, INSIG1, INSIG2, INSR, IRF1, IRF2, IRF2BP1, IRF2BP2, IRF3, IRF4,
IRF5, IRF6, IRF7, IRF8, IRF9, IRX1, IRX2, IRX3, IRX4, IRX5, IRX6, ISX, JADE1, JADE2, JADE3, JDP2, JMJD1C, JMJD6, JMY, JPH2, JUN, JUNB, JUND, KANSL1, KANSL2,
KANSL3, KARS1, KAT14, KAT2A, KAT2B, KAT5, KAT6A, KAT6B, KAT7, KAT8, KCNH2, KCTD1, KCTD15, KDM1A, KDM2A, KDM2B, KDM3A, KDM3B, KDM4A, KDM5A, KDM5B, KDM5C, KDM5D, KDM7A, KDM8,
KHDRBS1, KLF1, KLF10, KLF11, KLF12, KLF13, KLF14, KLF15, KLF16, KLF17, KLF18, KLF2, KLF3, KLF4, KLF5, KLF6, KLF7, KLF8, KLF9, KMT2A, KMT2B, KMT2D, KMT2E, KMT5A, L3MBTL1,
L3MBTL2, L3MBTL3, L3MBTL4, LANCL2, LBH, LBHD1, LBX1, LBX2, LCOR, LCORL, LDB1, LEF1, LEUTX, LHX1, LHX2, LHX3, LHX4, LHX5, LHX6, LHX8, LHX9, LIMD1, LIMS1, LIN37, LIN52,
LIN54, LIN9, LMX1A, LMX1B, LOC122539214, LOC124905412, LOC728743, LOXL2, LOXL3, LRP5, LRP6, LYL1, MAD2L2, MAEL, MAF, MAFA, MAFB, MAFF, MAFG, MAFK, MAGED1, MAGEL2, MAML1, MAMLD1, MAMSTR,
MAP2K1, MAP2K2, MAP2K3, MAP2K7, MAP3K10, MAP3K12, MAP3K5, MAPK14, MAPRE3, MAX, MAZ, MBD1, MBD2, MBD3, MBD3L2, MBIP, MBTD1, MCIDAS, MCRS1, MDFI, MDFIC, MDFIC2, MDM2, MDM4, MEAF6,
MECOM, MECP2, MED1, MED12, MED13, MED14, MED16, MED17, MED20, MED21, MED23, MED24, MED26, MED27, MED29, MED30, MED31, MED4, MED6, MED7, MED8, MEF2C, MEIOSIN, MEN1, MEOX1,
MEOX2, MESP1, MESP2, METTL4, MGA, MIDEAS, MIER1, MITF, MIXL1, MKX, MLF1, MLF2, MLLT1, MLLT10, MLLT11, MLLT3, MLLT6, MLX, MLXIP, MLXIPL, MNAT1, MNT, MORF4L1, MORF4L2, MRGBP,
MRPL12, MSANTD1, MSC, MSGN1, MSL1, MSL3, MSL3B, MSTN, MSX1, MSX2, MT3, MTA1, MTA2, MTA3, MTDH, MTERF3, MTF1, MTRES1, MXD1, MXD3, MXD4, MXI1, MYB, MYBBP1A, MYBL1,
MYC, MYCBP, MYCL, MYCN, MYF5, MYF6, MYNN, MYOCD, MYOD1, MYPOP, MYRF, MYRFL, MYT1, MYT1L, MZF1, NAA15, NAA16, NAB1, NAB2, NACC1, NACC2, NANOG, NANOGNB, NANOGP8, NAT14,
NCOA1, NCOA2, NCOA6, NCOA7, NCOR1, NCOR2, NDP, NDUFA13, NEK4, NEUROD1, NEUROD2, NEUROG1, NEUROG3, NFATC1, NFATC2, NFATC3, NFE2, NFE2L1, NFE2L2, NFE2L3, NFIA, NFIB, NFIC, NFIL3, NFILZ,
NFIX, NFKB1, NFKB2, NFRKB, NFXL1, NFYA, NFYB, NFYC, NHLH1, NHLH2, NIBAN2, NIF3L1, NKAP, NKRF, NKX1-1, NKX1-2, NKX2-1, NKX2-2, NKX2-3, NKX2-4, NKX2-5, NKX2-6, NKX2-8, NKX3-1, NKX3-2,
NKX6-1, NKX6-2, NKX6-3, NLK, NME2, NMNAT1, NOBOX, NONO, NOS1, NOTCH1, NOTCH4, NOTO, NPAS1, NPAS2, NPAS3, NPAS4, NPAT, NPM1, NR0B1, NR0B2, NR1D1, NR1D2, NR1H2, NR1H3, NR1H4,
NR1I2, NR2C1, NR2C2, NR2F2, NR3C1, NR3C2, NR4A1, NR4A2, NR4A3, NR5A1, NR5A2, NR6A1, NRF1, NRG1, NRL, NSD1, NSD2, NSD3, NTN1, NTN3, NUP62, NUP85, NUPR2, OGG1, OGT,
ONECUT1, ONECUT2, ONECUT3, OR7D2, OSR2, OTX1, OTX2, OVOL1, OVOL2, OVOL3, PA2G4, PAK6, PARP1, PARP9, PASD1, PATZ1, PAX1, PAX2, PAX3, PAX4, PAX5, PAX6, PAX7, PAX8, PAX9,
PBRM1, PBX4, PBXIP1, PCBD2, PCBP3, PCBP4, PCGF1, PCGF2, PCGF3, PCGF5, PCGF6, PDCD4, PDGFB, PDX1, PEG3, PER1, PER2, PERM1, PEX14, PFDN5, PGBD1, PGR, PHB1, PHB2, PHC1,
PHC2, PHC3, PHF10, PHF12, PHF2, PHF20, PHF20L1, PHF5A, PHF6, PHF8, PHIP, PHOX2A, PHOX2B, PIAS2, PIAS4, PICALM, PIM2, PITHD1, PITX1, PITX2, PITX3, PKN1, PLAG1, PLAGL2, PLCB1,
PML, POGZ, POLR2A, POLR2K, POLR2L, POLR3C, POLR3F, POLR3G, POU1F1, POU2F1, POU2F2, POU2F3, POU3F1, POU3F2, POU3F3, POU3F4, POU4F1, POU4F2, POU4F3, POU5F1, POU5F1B, POU5F2, POU6F1, POU6F2, PPARA,
PPARD, PPARG, PPARGC1A, PPARGC1B, PPIE, PPM1A, PPM1F, PPP1R13L, PPP3CB, PQBP1, PRAME, PRDM1, PRDM10, PRDM11, PRDM14, PRDM15, PRDM16, PRDM2, PRDM5, PRDM8, PRICKLE1, PRKAA1, PRKAR1A, PRKCB, PRKCQ,
PRMT1, PRMT2, PRMT3, PRMT5, PRMT6, PRMT7, PRMT8, PRMT9, PROP1, PROX1, PROX2, PRR7, PRRX1, PRRX2, PSEN1, PSMC5, PSMD10, PSMD9, PSPC1, PSRC1, PTF1A, PTPRK, PURA, PURB, PURG,
PYHIN1, QARS1, QRICH1, RAD21, RAI1, RARA, RAX, RAX2, RB1, RBAK, RBBP4, RBBP7, RBFOX2, RBL1, RBL2, RBM15, RBM15B, RBM23, RBPJ, RBX1, RCOR1, RCOR2, RCOR3, RELA, REPIN1,
REST, RET, REXO4, RFX1, RFX2, RFX3, RFX4, RFX5, RFX6, RFX7, RFX8, RFXAP, RGMB, RHOG, RHOH, RHOXF1, RHOXF2, RHOXF2B, RING1, RIOX1, RIPPLY1, RLF, RLIM, RNF10, RNF14,
RNF187, RNF2, RNF20, RNF4, RNF40, RNF6, RORA, RORB, RORC, RPL6, RPS6KA1, RPS6KA3, RPS6KA4, RPS6KA5, RREB1, RRP1, RRP1B, RRP8, RSF1, RUNX1, RUNX1T1, RUNX2, RUNX3, RUVBL1, RUVBL2,
RXRA, RXRB, RYBP, SALL1, SALL2, SALL3, SALL4, SAMD11, SAMD7, SAP18, SAP30, SAP30L, SATB1, SATB2, SBNO1, SBNO2, SCAP, SCMH1, SCML1, SCML2, SCML4, SCRT1, SCRT2, SCX, SEBOX,
SEC14L2, SERTAD3, SET, SETBP1, SETD3, SETD5, SETD7, SETDB2, SF3B3, SF3B5, SFMBT1, SFMBT2, SFPQ, SFR1, SFRP1, SFRP2, SFRP5, SGF29, SHC1, SHH, SHOX, SHOX2, SIM1, SIM2, SIN3A,
SIRT1, SIRT2, SIRT7, SIX1, SIX2, SIX3, SIX4, SIX5, SIX6, SKAP1, SKIDA1, SKOR1, SKOR2, SKP1, SLC2A4RG, SLC39A8, SMAD1, SMAD2, SMAD3, SMAD4, SMAD5, SMAD6, SMAD7, SMAD9, SMARCA1,
SMARCA2, SMARCA4, SMARCA5, SMARCAL1, SMARCB1, SMARCC1, SMARCC2, SMARCD1, SMARCD2, SMARCD3, SMARCE1, SMURF2, SMYD1, SMYD2, SMYD3, SNAI1, SNAI2, SNAI3, SNF8, SNW1, SNX5, SNX6, SOD2, SOHLH2, SOS1,
SOST, SOX1, SOX10, SOX13, SOX14, SOX15, SOX17, SOX18, SOX2, SOX21, SOX30, SOX4, SOX5, SOX6, SOX7, SOX8, SOX9, SP1, SP100, SP110, SP140, SP140L, SP2, SP3, SP4,
SP5, SP6, SP7, SP8, SP9, SPDEF, SPEN, SPI1, SPIB, SPIC, SPIN1, SPIN2A, SPIN2B, SPIN3, SPIN4, SPINDOC, SPP1, SPTY2D1, SRA1, SRCAP, SREBF1, SREBF2, SRRT, SRSF10, SRY,
SS18, SS18L1, SSBP2, SSX2, STAT1, STAT2, STAT3, STAT4, STAT5A, STAT5B, STAT6, STOX1, STOX2, STRA8, STRN3, SUB1, SUDS3, SUFU, SUMO1, SUMO4, SUPT16H, SUPT20H, SUPT20HL1, SUPT20HL2, SUPT3H,
SUPT4H1, SUPT7L, SUV39H1, SUV39H2, SYK, TADA1, TADA2A, TADA2B, TADA3, TAF10, TAF12, TAF15, TAF1A, TAF1B, TAF1C, TAF1D, TAF1L, TAF2, TAF4, TAF5, TAF5L, TAF6, TAF6L, TAF7, TAF9,
TAL1, TAL2, TARBP1, TASP1, TBL1X, TBL1XR1, TBL1Y, TBP, TBR1, TBX1, TBX10, TBX15, TBX18, TBX19, TBX2, TBX20, TBX21, TBX22, TBX3, TBX4, TBX5, TBX6, TBXT, TCEA2, TCEAL7,
TCF12, TCF15, TCF21, TCF23, TCF24, TCF3, TCF4, TCF7, TCF7L1, TCF7L2, TCFL5, TCIM, TEAD1, TEAD2, TEAD3, TEAD4, TEF, TENM1, TERF2IP, TESC, TESMIN, TFAP2A, TFAP2B, TFAP2C, TFAP4,
TFCP2, TFCP2L1, TFDP1, TFDP2, TFDP3, TFE3, TFEB, TFEC, TFPT, TGFB1, TGFB1I1, TGFB3, TGFBR1, TGFBRAP1, TGIF2, THAP1, THAP11, THAP7, THRA, THRAP3, TIAL1, TIMELESS, TLE1, TLE2, TLE5,
TLX1, TLX2, TLX3, TMPRSS6, TNF, TNIP1, TNIP2, TNIP3, TNNI2, TNP1, TOX, TOX2, TOX3, TOX4, TP53, TP53BP1, TP53INP1, TP53INP2, TP63, TP73, TPRX2, TRAF6, TRAK1, TRERF1, TRIB3,
TRIM16, TRIM22, TRIM28, TRIM33, TRIM44, TRIP4, TRPS1, TRRAP, TSC22D4, TSHZ1, TSHZ2, TSHZ3, TTC21B, TULP3, TWIST1, TWIST2, UBE2I, UBE2L3, UBE2V1, UBP1, UCHL5, UHRF2, UIMC1, URI1, USF1,
USF2, USP13, USP16, USP22, UTF1, UTP4, VAX1, VAX2, VDR, VEGFA, VENTX, VEZF1, VGLL1, VGLL2, VGLL3, VGLL4, VHL, VPS72, VRTN, VSX1, VSX2, WAC, WBP2, WBP2NL, WDR38,
WDR5, WIZ, WNT1, WNT11, WNT3A, WNT4, WNT5A, WNT7A, WT1, WTIP, WWC1, WWC2, WWC3, WWP1, WWP2, WWTR1, XBP1, XCL1, XPC, XRCC5, XRCC6, YAF2, YAP1, YBX1, YEATS2,
YEATS4, YWHAH, YWHAQ, YY1, YY2, ZBED1, ZBED6, ZBTB11, ZBTB14, ZBTB16, ZBTB18, ZBTB21, ZBTB22, ZBTB24, ZBTB3, ZBTB33, ZBTB38, ZBTB4, ZBTB40, ZBTB41, ZBTB42, ZBTB43, ZBTB46, ZBTB47, ZBTB48,
ZBTB5, ZBTB7A, ZBTB7B, ZBTB7C, ZBTB8A, ZBTB8B, ZBTB9, ZC3H8, ZEB1, ZEB2, ZFAT, ZFHX2, ZFHX3, ZFHX4, ZFP1, ZFP14, ZFP2, ZFP28, ZFP3, ZFP30, ZFP37, ZFP41, ZFP42, ZFP57, ZFP62,
ZFP64, ZFP69, ZFP69B, ZFP82, ZFP90, ZFP91, ZFP92, ZFPL1, ZFPM2, ZFTA, ZFX, ZFY, ZGLP1, ZGPAT, ZHX1, ZHX2, ZHX3, ZIC1, ZIC2, ZIC3, ZIC4, ZIC5, ZIK1, ZIM2, ZIM3,
ZKSCAN1, ZKSCAN2, ZKSCAN3, ZKSCAN4, ZKSCAN5, ZKSCAN7, ZKSCAN8, ZMIZ1, ZMIZ2, ZMYM2, ZMYND11, ZMYND15, ZNF10, ZNF100, ZNF101, ZNF107, ZNF112, ZNF114, ZNF117, ZNF12, ZNF121, ZNF124, ZNF132, ZNF133, ZNF135,
ZNF136, ZNF138, ZNF14, ZNF140, ZNF141, ZNF142, ZNF143, ZNF146, ZNF148, ZNF154, ZNF16, ZNF160, ZNF165, ZNF169, ZNF17, ZNF174, ZNF177, ZNF18, ZNF180, ZNF181, ZNF182, ZNF184, ZNF189, ZNF19, ZNF195,
ZNF197, ZNF2, ZNF20, ZNF202, ZNF205, ZNF208, ZNF211, ZNF212, ZNF213, ZNF215, ZNF217, ZNF219, ZNF22, ZNF221, ZNF224, ZNF225, ZNF226, ZNF227, ZNF229, ZNF23, ZNF232, ZNF236, ZNF239, ZNF24, ZNF248,
ZNF25, ZNF250, ZNF251, ZNF253, ZNF254, ZNF256, ZNF257, ZNF260, ZNF263, ZNF264, ZNF266, ZNF268, ZNF273, ZNF274, ZNF275, ZNF276, ZNF28, ZNF280A, ZNF280B, ZNF280C, ZNF280D, ZNF281, ZNF282, ZNF283, ZNF284,
ZNF286A, ZNF287, ZNF292, ZNF296, ZNF3, ZNF30, ZNF300, ZNF302, ZNF304, ZNF311, ZNF316, ZNF317, ZNF318, ZNF319, ZNF32, ZNF320, ZNF322, ZNF324, ZNF324B, ZNF326, ZNF329, ZNF331, ZNF333, ZNF334, ZNF335,
ZNF337, ZNF33A, ZNF34, ZNF341, ZNF343, ZNF345, ZNF347, ZNF35, ZNF350, ZNF354A, ZNF354B, ZNF354C, ZNF358, ZNF362, ZNF367, ZNF37A, ZNF382, ZNF383, ZNF384, ZNF391, ZNF394, ZNF395, ZNF396, ZNF397, ZNF398,
ZNF404, ZNF407, ZNF408, ZNF410, ZNF415, ZNF416, ZNF417, ZNF418, ZNF419, ZNF420, ZNF423, ZNF425, ZNF426, ZNF429, ZNF43, ZNF430, ZNF431, ZNF433, ZNF436, ZNF438, ZNF439, ZNF44, ZNF440, ZNF441, ZNF442,
ZNF443, ZNF444, ZNF445, ZNF446, ZNF449, ZNF454, ZNF460, ZNF461, ZNF462, ZNF467, ZNF468, ZNF470, ZNF471, ZNF479, ZNF48, ZNF480, ZNF483, ZNF484, ZNF485, ZNF486, ZNF487, ZNF488, ZNF490, ZNF491, ZNF492,
ZNF493, ZNF496, ZNF497, ZNF500, ZNF501, ZNF502, ZNF503, ZNF506, ZNF507, ZNF510, ZNF513, ZNF514, ZNF516, ZNF517, ZNF518A, ZNF518B, ZNF519, ZNF521, ZNF524, ZNF525, ZNF527, ZNF528, ZNF529, ZNF530, ZNF534,
ZNF536, ZNF540, ZNF541, ZNF543, ZNF544, ZNF546, ZNF547, ZNF548, ZNF549, ZNF550, ZNF551, ZNF552, ZNF554, ZNF555, ZNF556, ZNF557, ZNF558, ZNF559, ZNF560, ZNF561, ZNF562, ZNF563, ZNF564, ZNF565, ZNF566,
ZNF567, ZNF568, ZNF569, ZNF57, ZNF570, ZNF571, ZNF573, ZNF574, ZNF575, ZNF577, ZNF578, ZNF579, ZNF580, ZNF581, ZNF582, ZNF583, ZNF584, ZNF585A, ZNF585B, ZNF586, ZNF587, ZNF587B, ZNF594, ZNF595, ZNF596,
ZNF597, ZNF599, ZNF606, ZNF607, ZNF608, ZNF609, ZNF610, ZNF611, ZNF613, ZNF614, ZNF615, ZNF616, ZNF618, ZNF619, ZNF620, ZNF621, ZNF623, ZNF624, ZNF625, ZNF626, ZNF627, ZNF628, ZNF629, ZNF630, ZNF639,
ZNF641, ZNF644, ZNF646, ZNF648, ZNF649, ZNF652, ZNF653, ZNF654, ZNF655, ZNF658, ZNF66, ZNF660, ZNF662, ZNF664, ZNF665, ZNF667, ZNF668, ZNF669, ZNF670, ZNF671, ZNF672, ZNF674, ZNF675, ZNF676, ZNF677,
ZNF678, ZNF679, ZNF680, ZNF681, ZNF682, ZNF683, ZNF684, ZNF689, ZNF69, ZNF691, ZNF692, ZNF695, ZNF696, ZNF697, ZNF699, ZNF7, ZNF70, ZNF700, ZNF701, ZNF703, ZNF704, ZNF705A, ZNF705B, ZNF705D, ZNF705G,
ZNF706, ZNF707, ZNF708, ZNF709, ZNF71, ZNF710, ZNF711, ZNF713, ZNF714, ZNF716, ZNF718, ZNF721, ZNF722, ZNF723, ZNF724, ZNF726, ZNF727, ZNF728, ZNF729, ZNF730, ZNF732, ZNF735, ZNF736, ZNF737, ZNF738,
ZNF74, ZNF740, ZNF746, ZNF749, ZNF750, ZNF75A, ZNF75D, ZNF76, ZNF761, ZNF763, ZNF764, ZNF765, ZNF766, ZNF768, ZNF77, ZNF770, ZNF771, ZNF772, ZNF773, ZNF774, ZNF775, ZNF776, ZNF777, ZNF778, ZNF780A,
ZNF780B, ZNF783, ZNF784, ZNF785, ZNF786, ZNF787, ZNF789, ZNF79, ZNF790, ZNF791, ZNF792, ZNF793, ZNF799, ZNF8, ZNF80, ZNF805, ZNF81, ZNF813, ZNF816, ZNF821, ZNF823, ZNF827, ZNF829, ZNF83, ZNF835,
ZNF837, ZNF844, ZNF846, ZNF85, ZNF850, ZNF852, ZNF853, ZNF860, ZNF865, ZNF875, ZNF878, ZNF879, ZNF880, ZNF883, ZNF888, ZNF891, ZNF892, ZNF90, ZNF91, ZNF92, ZNF93, ZNF98, ZNF99, ZNHIT1, ZNHIT3,
ZP3, ZSCAN1, ZSCAN10, ZSCAN12, ZSCAN16, ZSCAN18, ZSCAN2, ZSCAN20, ZSCAN21, ZSCAN22, ZSCAN23, ZSCAN25, ZSCAN26, ZSCAN29, ZSCAN30, ZSCAN31, ZSCAN32, ZSCAN4, ZSCAN5A, ZSCAN5B, ZSCAN5C, ZSCAN9, ZUP1, ZXDA, ZXDB,
ZXDC, ZZZ3

Gene set: Regulation of DNA-templated Transcription (GO:0006355)
